Organism: Mus musculus
Source: Gene Ontology annotations
Aspect: molecular function
Evidence codes: IBA biological aspect of ancestor; IEA electronic annotation; ISO sequence orthology; ISS sequence or structural similarity

Genes annotated directly (5):
- Gltpd2 (glycolipid transfer protein domain containing 2): enables, IBA
- Cptp (ceramide-1-phosphate transfer protein): enables, ISS; IBA; IEA; ISO
- Mttp (microsomal triglyceride transfer protein): enables, ISS; IEA
- Plekha8 (pleckstrin homology domain containing A8): enables, IBA
- Gltp (glycolipid transfer protein): enables, IBA

GO term: ceramide 1-phosphate transfer activity
Removes a ceramide 1-phosphate from a membrane or a monolayer lipid particle, transports it through the aqueous phase while protected in a hydrophobic pocket, and brings it to an acceptor membrane or lipid particle.
Identifier: GO:1902388
Synonyms: ceramide 1-phosphate carrier activity
Parent terms: is a phospholipid transfer activity; is a ceramide transfer activity
